Protobothrops elegans: curated Gene Ontology annotations
Source: UniProt-GOA
Evidence codes: EXP inferred from experiment; IDA direct assay

extracellular region (cellular component, GO:0005576)
- Q90YA6 (Zinc metalloproteinase/disintegrin): located in, EXP PMID:8920980
- P84788 (Thrombin-like enzyme elegaxobin-1): located in, IDA PMID:12676434; located in, EXP PMID:12076650; located in, EXP PMID:10708800
- P17349 (Zinc metalloproteinase/disintegrin): located in, EXP PMID:2191722; located in, EXP PMID:8920980
- P84787 (Thrombin-like enzyme elegaxobin-2): located in, EXP PMID:15500847; located in, IDA PMID:10708800; located in, EXP PMID:12676434

venom-mediated fibrinogenolysis (biological process, GO:0044485)
- P84788: involved in, IDA PMID:12676434
- P84787: involved in, IDA in interaction with taxon 9986 PMID:10708800

venom-mediated suppression of blood coagulation (biological process, GO:0044470)
- P84788: involved in, IDA PMID:12676434
- P84787: involved in, IDA in interaction with taxon 9986 PMID:10708800

serine-type endopeptidase activity (molecular function, GO:0004252)
- P84788: enables, IDA PMID:12676434
- P84787: enables, IDA PMID:10708800

toxin activity (molecular function, GO:0090729)
- P84788: enables, IDA PMID:12676434
- P84787: enables, IDA in interaction with taxon 9986 PMID:10708800
